Organism: Homo sapiens
Source: Enrichr library Rummagene signatures
Set type: gene sets mined from supplementary tables of open-access papers
Resource: https://rummagene.com/

Labelled up (49):
XBP1, MYB, MEF2A, MYBL2, NR2F2, PAX9, HOXD10, ZSCAN29, CREB3L4, TBX1, HOXD12, BARHL2, NKX6-3, NEUROG2, HOXD13, ATOH1, CREB3L1, MGA, CDX2, ATOH7, MEF2D, PRDM4, TFAP2A, HOXC12, HIF1A,
BARHL1, HOXA13, HAND2, FOXH1, PAX1, GLI2, HOXA10, GLI3, CREB3, TFAP4, ESRRA, RUNX3, TGIF2LX, BORCS8-MEF2B, ZNF341, CDX1, HOXB13, HOXC9, MAFA, TGIF2LY, NR5A1, RARA, MEF2B, ATF6

Set: PMC9860170-mmc2.xlsx-4 - PSCAN Up With age-Unnamed 9
Study: PMC9860170
